oxidoreductase activity, acting on a sulfur group of donors
Homo sapiens, Gene Ontology annotations

Catalysis of an oxidation-reduction (redox) reaction in which a sulfur-containing group acts as a hydrogen or electron donor and reduces a hydrogen or electron acceptor.

Identifier: GO:0016667
Synonyms: oxidoreductase activity, acting on sulphur group of donors
Parent terms: is a oxidoreductase activity
Child terms with annotated genes: disulfide oxidoreductase activity (43); oxidoreductase activity, acting on a sulfur group of donors, NAD(P) as acceptor (11); oxidoreductase activity, acting on a sulfur group of donors, oxygen as acceptor (11); oxidoreductase activity, acting on a sulfur group of donors, disulfide as acceptor (9); oxidoreductase activity, acting on a sulfur group of donors, quinone or similar compound as acceptor (4); sulfiredoxin activity (2)
Aspect: molecular function
Evidence codes: EXP inferred from experiment; IBA biological aspect of ancestor; IDA direct assay; IEA electronic annotation

Genes annotated directly (2):
- IFI30 (IFI30 lysosomal thiol reductase): enables, EXP PMID:10639150; EXP PMID:17142755; IBA
- SRXN1 (sulfiredoxin 1): enables, IDA PMID:15448164; IEA

Further genes annotated to more specific terms (55):
CCS, CHCHD4, CLIC1, CLIC3, COA6, COA7, DLD, DNAJC10, ERO1A, ERO1B, GFER, GLRX, GLRX2, GSR, GSTO1, GSTO2, MSRA, MSRB1, MSRB2, MSRB3, NXN, P4HB, PCYOX1, PCYOX1L, PDIA2,
PDIA3, PDIA4, PDIA5, PDIA6, PGK1, QSOX1, QSOX2, SCO2, SELENBP1, SELENOT, SESN2, SQOR, STAB1, STAB2, SUMF1, SUOX, TMX1, TMX2, TMX3, TMX4, TXN, TXN2, TXNDC12, TXNDC17, TXNDC2,
TXNDC5, TXNL1, TXNRD1, TXNRD2, TXNRD3
